# GO0048545 response to steroid hormone stimulus

Organism: Homo sapiens
Source: miEAA, miRWalk GO mature

microRNAs (9):
hsa-miR-1-3p hsa-miR-146a-5p hsa-miR-181a-5p hsa-miR-24-3p hsa-miR-299-5p hsa-miR-335-5p hsa-miR-33a-5p hsa-miR-374a-5p hsa-miR-877-5p
